Cell type: Pan leukocyte, Embryo
Species: Mus musculus
Database: CellMarker 2.0
Papers: High-Spatial-Resolution Multi-Omics Sequencing via Deterministic Barcoding in Tissue. Cell 2020 (PMID 33188776)
Tissue: Embryo
Condition: normal

Marker genes (1):
- Ptprc (protein tyrosine phosphatase receptor type C): experiment (PMID 33188776)
